Organism: Caenorhabditis elegans
Source: WormBase phenotype annotations

Genes whose perturbation gives this phenotype (27):
- ttr-6 (Transthyretin-like family protein): (RNAi) WBPaper00034662
- vab-19 (ANK_REP_REGION domain-containing protein): (allele) WBPaper00006290
- deg-1 (Degenerin deg-1): (allele) WB:WBVar00266691
- unc-97 (LIM domain-containing protein unc-97): (RNAi) WBPaper00003361
- hnd-1 (Hand transcription factor 1): (allele) WBPaper00025190
- pat-4 (Integrin-linked protein kinase homolog pat-4): (allele) WBPaper00001894; (RNAi) WBPaper00005261
- pat-12 (Protein pat-12): (allele) WBPaper00001894
- emb-9 (Collagen alpha-1(IV) chain): (allele) WB:WBVar00248755; (allele) WB:WBVar00248758
- pat-10 (EF-hand domain-containing protein): (allele) WBPaper00001894
- pat-9 (C2H2-type domain-containing protein;Zinc finger protein pat-9): (allele) WBPaper00001894; (RNAi) WBPaper00034662; (RNAi) WBPaper00041122
- pat-11: (allele) WBPaper00001894
- mec-8 (RRM domain-containing protein): (allele) WB:WBVar00143178
- rtfo-1 (RNA polymerase-associated protein RTF1 homolog): (RNAi) WBPaper00034662
- pat-2 (Integrin alpha pat-2): (allele) WBPaper00001894; (RNAi) WBPaper00030828; (RNAi) WBPaper00041117
- tln-1 (FERM domain-containing protein;I/LWEQ domain-containing protein;Talin central domain-containing protein): (RNAi) WBPaper00024261
- unc-120 (Serum response factor homolog): (allele) WBPaper00025190
- etr-1 (RRM domain-containing protein): (RNAi) WBPaper00003747; (RNAi) WBPaper00051419
- pat-3 (Integrin beta pat-3): (allele) WBPaper00001894; (RNAi) WBPaper00041117
- cpna-1 (Copine family protein 1): (allele) WBPaper00041875; (RNAi) WBPaper00034662; (RNAi) WBPaper00041875
- unc-112 (Protein unc-112): (allele) WBPaper00001894; (RNAi) WBPaper00024261
- lev-11 (Levamisole resistant protein 11;Tropomyosin;Tropomyosin isoforms a/b/d/f;Tropomyosin isoforms c/e): (allele) WBPaper00001894
- unc-52 (Basement membrane proteoglycan;Basement membrane-specific heparan sulfate proteoglycan core protein;Ig-like domain-containing protein): (allele) WBPaper00001894; (RNAi) WBPaper00027713
- deb-1 (Vinculin): (allele) WBPaper00001894
- egl-19 (Voltage-dependent L-type calcium channel subunit alpha): (allele) WBPaper00001894; (allele) WB:WBVar00090447
- hlh-1 (Myoblast determination protein 1 homolog): (allele) WBPaper00025190
- pat-6 (Paralyzed arrest at two-fold protein 6): (allele) WBPaper00001894; (RNAi) WBPaper00005915
- myo-3 (Myosin-3): (allele) WBPaper00001894

Phenotype: paralyzed arrested elongation two fold
Movement and elongation ceases at the two-fold stage. The myofilament lattice in body wall muscle cells is variant. However, development in embryos continues. Embryos hatch as inviable larvae.
Identifier: WBPhenotype:0000053
Parent terms: is a embryonic lethal; is a two fold arrest
